microRNA set: LINC00365
Species: Homo sapiens
Database: miEAA, NPInter mature

microRNAs (2):
hsa-miR-192-3p hsa-miR-215-5p
